urinary bladder smooth muscle contraction
Macaca mulatta, Gene Ontology annotations

A process in which force is generated within smooth muscle tissue, resulting in a change in muscle geometry. This process occurs in the urinary bladder. Force generation involves a chemo-mechanical energy conversion step that is carried out by the actin/myosin complex activity, which generates force through ATP hydrolysis. The urinary bladder is a musculomembranous sac along the urinary tract.

Identifier: GO:0014832
Parent terms: is a urinary tract smooth muscle contraction
Child terms with annotated genes: smooth muscle contraction involved in micturition (1)
Aspect: biological process
Evidence codes: IEA electronic annotation

Genes annotated directly (1):
- ATP2B4 (ATPase plasma membrane Ca2+ transporting 4): involved in, IEA

Further genes annotated to more specific terms (1):
KCNMA1
